# regulation of pentose-phosphate shunt

Organism: Sus scrofa
Source: Gene Ontology annotations
Aspect: biological process
Evidence codes: IBA biological aspect of ancestor; IEA electronic annotation

Any process that modulates the frequency, rate or extent of the pentose-phosphate shunt, the process in which glucose is oxidized, coupled to NADPH synthesis.

Genes annotated directly (1):
- TIGAR (TP53 induced glycolysis regulatory phosphatase): involved in, IBA; IEA

Identifier: GO:0043456
Synonyms: regulation of pentose phosphate pathway; regulation of pentose phosphate shunt; regulation of pentose-phosphate pathway
Parent terms: is a regulation of generation of precursor metabolites and energy; is a regulation of carbohydrate catabolic process; is a regulation of NADP metabolic process
Regulates: regulates pentose-phosphate shunt
Child terms with annotated genes: positive regulation of pentose-phosphate shunt (1)
